Kinase: TP53RK (TP53 regulating kinase)
Species: Homo sapiens
Database: KEA3, prePPI library
Content: binding partners predicted by PrePPI

Interacting proteins (179):
AARSD1, ACTR2, ACTR3, AKT1, AKT2, ALG1, ARPP19, ATP5F1A, AURKA, BAG3, BRCA1, CAB39, CAB39L, CALCOCO2, CALU, CCNA2, CCNB1, CCND1, CCND3, CCNE1, CCT8, CDK1, CDK10, CDK2, CDK3,
CDK4, CDK5, CDK5R1, CDK5R2, CDK7, CDK8, CDK9, CHEK1, CHN2, CKS1B, CLK1, CMAS, COLGALT1, COLGALT2, COMMD4, COQ8A, CSK, CSNK1A1, CSNK1D, CSNK1E, CSNK1G1, CSNK2A1, CSNK2A2, CSNK2A3, CSNK2B,
CTH, DAPK1, DCTN1, DPP9, DYRK2, EEF2K, EFL1, EGFR, ELAVL1, FKBP1A, GLRX3, GNB1, GON7, GPN1, GRB10, GRB2, GRK2, GSK3B, GTF2B, GYS1, HDAC1, HSP90AA1, HSP90AB1, HSPD1, ILK,
INSR, IRS1, IRS2, KIFBP, LAGE3, LURAP1L, MAP3K1, MAPK14, MAPK6, MAPKAPK2, MAPKAPK5, MBIP, MEOX1, METTL1, MTOR, MTUS2, NANS, NFKB1, NIF3L1, NSUN2, NUP43, OSGEP, PAK2, PANK4, PATJ,
PDPK2P, PHKG1, PHKG2, PIM3, PKN1, PLCG2, PLK1, PLS3, PPP1CA, PPP1CB, PPP1CC, PRAME, PRKAA1, PRKAB1, PRKAB2, PRKACA, PRKACB, PRKCA, PRKCB, PRKCE, PRKCI, PRKCQ, PRPS1, PSMC2, PSMC4,
PSMD1, PSMD11, PSMD12, PSMD2, PTGES3, RAD23B, RAF1, RANGAP1, RIOK2, RPRD1B, RPS4X, RPS6KB2, RPS6KC1, SAE1, SH3GL1, SLC25A5, SLC25A6, SMS, SORBS1, SRC, SRPRB, STAT1, STK11, STK16, STK17A,
STK25, STK3, STK4, STRAP, STX19, SUMO1, SYK, TAF5, TBL1X, TBL1XR1, THG1L, TOM1L1, TP53, TP53RK, TPD52L2, TPRKB, TRIB3, UFM1, UTP18, VARS1, VCP, WDR12, WDR18, WDR4, YWHAB,
YWHAE, YWHAG, YWHAH, YWHAQ
